Organism: Homo sapiens
Source: MSigDB 2026.2.Hs, Human Phenotype Ontology

Members (107):
- SNAP29 (synaptosome associated protein 29)
- HLA-DQB1 (major histocompatibility complex, class II, DQ beta 1)
- UBB (ubiquitin B)
- SAMD9 (sterile alpha motif domain containing 9)
- FGF8 (fibroblast growth factor 8)
- MYO1H (myosin IH)
- ZIC2 (Zic family zinc finger 2)
- SOX11 (SRY-box transcription factor 11)
- MARS2 (methionyl-tRNA synthetase 2, mitochondrial)
- ABCD3 (ATP binding cassette subfamily D member 3)
- COL4A6 (collagen type IV alpha 6 chain)
- CSPP1 (centrosome and spindle pole associated protein 1)
- LRIF1 (ligand dependent nuclear receptor interacting factor 1)
- PEX1 (peroxisomal biogenesis factor 1)
- FASTKD5 (FASTK mitochondrial RNA regulator 5)
- EPM2A (EPM2A glucan phosphatase, laforin)
- SHH (sonic hedgehog signaling molecule)
- PIGN (phosphatidylinositol glycan anchor biosynthesis class N)
- PDHA1 (pyruvate dehydrogenase E1 subunit alpha 1)
- PANK2 (pantothenate kinase 2)
- SLC25A24 (solute carrier family 25 member 24)
- DISP1 (dispatched RND transporter family member 1)
- TIMM8A (translocase of inner mitochondrial membrane 8A)
- CRIPTO (cripto, EGF-CFC family member)
- TPM2 (tropomyosin 2)
- GLB1 (galactosidase beta 1)
- DOT1L (DOT1 like histone lysine methyltransferase)
- MCCC1 (methylcrotonyl-CoA carboxylase subunit 1)
- TAF1 (TATA-box binding protein associated factor 1)
- PAFAH1B1 (platelet activating factor acetylhydrolase 1b regulatory subunit 1)
- NUTM2B-AS1 (NUTM2B antisense RNA 1)
- PLA2G6 (phospholipase A2 group VI)
- NOS1 (nitric oxide synthase 1)
- MAP3K20 (mitogen-activated protein kinase kinase kinase 20)
- SMARCA4 (SWI/SNF related BAF chromatin remodeling complex subunit ATPase 4)
- SMARCB1 (SWI/SNF related BAF chromatin remodeling complex subunit B1)
- ATP6V0A1 (ATPase H+ transporting V0 subunit a1)
- ATP6V1B2 (ATPase H+ transporting V1 subunit B2)
- NOTCH2NLC (notch 2 N-terminal like C)
- CDON (cell adhesion associated, oncogene regulated)
- TFG (trafficking from ER to golgi regulator)
- KMT2D (lysine methyltransferase 2D)
- FGFR1 (fibroblast growth factor receptor 1)
- MDGA2 (MAM domain containing glycosylphosphatidylinositol anchor 2)
- LMNB1 (lamin B1)
- GAS1 (growth arrest specific 1)
- MYL2 (myosin light chain 2)
- PTCH1 (patched 1)
- SMARCC2 (SWI/SNF related BAF chromatin remodeling complex subunit C2)
- HLA-DQA1 (major histocompatibility complex, class II, DQ alpha 1)
- GRHL3 (grainyhead like transcription factor 3)
- SMARCD1 (SWI/SNF related BAF chromatin remodeling complex subunit D1)
- GLI2 (GLI family zinc finger 2)
- COL4A5 (collagen type IV alpha 5 chain)
- SOX4 (SRY-box transcription factor 4)
- SIX3 (SIX homeobox 3)
- SMC1A (structural maintenance of chromosomes 1A)
- ARID2 (AT-rich interaction domain 2)
- PTCD3 (pentatricopeptide repeat domain 3)
- MID1 (midline 1)
- DLL1 (delta like canonical Notch ligand 1)
- PIGA (phosphatidylinositol glycan anchor biosynthesis class A)
- KDM6A (lysine demethylase 6A)
- FIG4 (FIG4 phosphoinositide 5-phosphatase)
- SELENON (selenoprotein N)
- SMARCE1 (SWI/SNF related BAF chromatin remodeling complex subunit E1)
- NDUFA6 (NADH:ubiquinone oxidoreductase subunit A6)
- STAG2 (STAG2 cohesin complex component)
- FBXO22 (F-box protein 22)
- NTRK1 (neurotrophic receptor tyrosine kinase 1)
- HACD1 (3-hydroxyacyl-CoA dehydratase 1)
- SP110 (SP110 nuclear body protein)
- KIAA0586 (KIAA0586)
- TGIF1 (TGFB induced factor homeobox 1)
- CRLF1 (cytokine receptor like factor 1)
- GBA1 (glucosylceramidase beta 1)
- ITGA7 (integrin subunit alpha 7)
- STIL (STIL centriolar assembly protein)
- ARID1B (AT-rich interaction domain 1B)
- ASAH1 (N-acylsphingosine amidohydrolase 1)
- NFIX (nuclear factor I X)
- NODAL (nodal growth differentiation factor)
- SDHD (succinate dehydrogenase complex subunit D)
- NADK2 (NAD kinase 2, mitochondrial)
- PLCH1 (phospholipase C eta 1)
- PMM2 (phosphomannomutase 2)
- TBC1D24 (TBC1 domain family member 24)
- RAB32 (RAB32, member RAS oncogene family)
- TPM3 (tropomyosin 3)
- AFF4 (ALF transcription elongation factor 4)
- PURA (purine rich element binding protein A)
- ACTA1 (actin alpha 1, skeletal muscle)
- INPP4A (inositol polyphosphate-4-phosphatase type I A)
- LONP1 (lon peptidase 1, mitochondrial)
- UNC13A (unc-13 homolog A)
- LRP12 (LDL receptor related protein 12)
- KNSTRN (kinetochore localized astrin (SPAG5) binding protein)
- IGBP1 (immunoglobulin binding protein 1)
- DPF2 (double PHD fingers 2)
- FOXH1 (forkhead box H1)
- TBC1D32 (TBC1 domain family member 32)
- NHLRC1 (NHL repeat containing E3 ubiquitin protein ligase 1)
- KAT6A (lysine acetyltransferase 6A)
- ARID1A (AT-rich interaction domain 1A)
- GIPC1 (GIPC PDZ domain containing family member 1)
- RILPL1 (Rab interacting lysosomal protein like 1)
- PIK3CD (phosphatidylinositol-4,5-bisphosphate 3-kinase catalytic subunit delta)

Gene list: HP_ASPIRATION_PNEUMONIA
Aspiration pneumonia. Pneumonia due to the aspiration (breathing in) of food, liquid, or gastric contents into the upper respiratory tract. [https://orcid.org/0000-0002-0736-9199]
Exact source: HP:0011951
